Organism: Rattus norvegicus
Source: miEAA, GO Annotations indirect mature

microRNAs (1):
- rno-miR-31a-5p

microRNA set: positive regulation of macrophage colony-stimulating factor production (GO:1901258)
